Organism: Saccharomyces cerevisiae S288C
Source: Gene Ontology annotations
Aspect: molecular function
Evidence codes: IBA biological aspect of ancestor; IDA direct assay

Genes annotated directly (1):
- GDT1 (putative ribosome biosynthesis protein GDT1): enables, IDA PMID:27075443; IBA

Further genes annotated to more specific terms (9):
- CCH1 (calcium channel protein CCH1)
- YVC1 (Yvc1p)
- BXI1 (Bxi1p)
- VCX1 (Vcx1p)
- CSG2 (mannosylinositol phosphorylceramide synthase regulatory subunit)
- PMR1 (Ca(2+)/Mn(2+)-transporting P-type ATPase PMR1)
- PMC1 (calcium-transporting ATPase PMC1)
- MID1 (Mid1p)
- VNX1 (calcium/hydrogen antiporter)

GO term: calcium ion transmembrane transporter activity
Enables the transfer of calcium (Ca) ions from one side of a membrane to the other.
Identifier: GO:0015085
Parent terms: is a metal ion transmembrane transporter activity
Child terms with annotated genes: calcium channel activity (5); P-type calcium transporter activity (2); calcium:monoatomic cation antiporter activity (3)
